# small allantois

Organism: Mus musculus
Source: Mouse Genome Informatics, Mammalian Phenotype annotations of single-gene genotypes

reduced size of the fetal membrane which contributes to the formation of the umbilical cord and placental blood vessels

Genes whose perturbation gives this phenotype (13):
- Crb2 (crumbs family member 2): Crb2<tm1Vlcg>/Crb2<tm1Vlcg> PMID:22072575
- Bmp8b (bone morphogenetic protein 8b): Bmp8b<tm1Blh>/Bmp8b<tm1Blh> PMID:10894154
- Zfp568 (zinc finger protein 568): Zfp568<chato>/Zfp568<chato> PMID:21094155
- Prkci (protein kinase C, iota): Prkci<tm1Ltg>/Prkci<tm1Ltg> PMID:23690951; Prkci<tm1.1Rfar>/Prkci<tm1.1Rfar> PMID:23690951
- Lhx1 (LIM homeobox protein 1): Lhx1<tm1Bhr>/Lhx1<tm1Bhr> PMID:7700351
- Zic3 (zinc finger protein of the cerebellum 3): Zic3<tm1Bca>/Zic3<tm1Bca> PMID:16397896; Zic3<tm1Bca>/Y PMID:16397896
- Foxf1 (forkhead box F1): Foxf1<tm1Pca>/Foxf1<tm1Pca> PMID:11124112
- Tbx4 (T-box 4): Tbx4<tm1Pa>/Tbx4<tm1Pa> PMID:12736212; Tbx4<tm1.1Pa>/Tbx4<tm1.1Pa> PMID:12736212
- Pagr1a (PAXIP1 associated glutamate rich protein 1A): Pagr1a<tm1Kaig>/Pagr1a<tm1Kaig> PMID:24633704
- Bmp4 (bone morphogenetic protein 4): Bmp4<tm1.1Jlch>/Bmp4<tm2Blh> PMID:16624858
- Rtel1 (regulator of telomere elongation helicase 1): Rtel1<tm1Pml>/Rtel1<tm1Pml> PMID:15210109
- Ddx11 (DEAD/H box helicase 11): Ddx11<cetus>/Ddx11<cetus> PMID:22678773
- Pdpk1 (3-phosphoinositide dependent protein kinase 1): Pdpk1<tm1.2Mlw>/Pdpk1<tm1.2Mlw> PMID:12110585

Identifier: MP:0004559
Synonyms: decreased allantois size
Parent terms: is a abnormal allantois morphology
